# nicotinate transmembrane transporter activity

Organism: Rattus norvegicus
Source: Gene Ontology annotations
Aspect: molecular function
Evidence codes: IEA electronic annotation; ISO sequence orthology

Enables the transfer of nicotinate from one side of a membrane to the other.

Genes annotated directly (2):
- Slc22a13 (solute carrier family 22 member 13): enables, ISO
- Slc5a8 (solute carrier family 5 member 8): enables, IEA; ISO

Identifier: GO:0090416
Parent terms: is a monocarboxylic acid transmembrane transporter activity
